Organism: Aspergillus nidulans FGSC A4
Source: Gene Ontology annotations
Aspect: cellular component
Evidence codes: IBA biological aspect of ancestor

Genes annotated directly (1):
- ANIA_04723 (ATP-dependent RNA helicase SUV3): part of, IBA

GO term: mitochondrial degradosome
A mitochondrial protein complex with 3' to 5' exoribonuclease activity that participates in intron-independent turnover and processing of mitochondrial transcripts. In humans, the mitochondrial degradosome is a pentameric complex, and in yeast it exists as a heterodimer.
Identifier: GO:0045025
Synonyms: mtEXO
Parent terms: is a mitochondrial protein-containing complex; is a exoribonuclease complex
